Structure: eye (part 7 of 7)
Species: Mus musculus
Database: Alliance of Genome Resources curated wild-type expression
Identifier: EMAPA:16198
Parent terms: is a sensory organ; part of head; part of visual system
Child terms with annotated genes: optic sulcus (7); optic eminence (18); optic pit (22); optic vesicle (150); lens placode (72); eye mesenchyme (149); optic cup (267); optic stalk (143); lens pit (121); eye surface ectoderm (29); cornea (628); lens vesicle (271); perioptic mesenchyme (95); retina (4953); hyaloid cavity (72); optic chiasma (52); eyelid (197); lens (1170); extrinsic ocular pre-muscle mass (17); conjunctival sac (73); intrinsic ocular muscle (1); sclera (74); optic choroid (54); presumptive iris (19); eye gland (410); eye muscle (177); eye surface region (198); lacrimal gland bud (8); uvea (189); eye epithelium (1013); eye neural ectoderm (17); eye anterior segment (1530); eye posterior segment (4959); aqueous drainage system (1); canthus (1); eye chamber (22); corneo-scleral junction (3); lens primordium (336); eye vasculature (25)
Aspect: anatomical structure
Further genes annotated only to more specific terms: 3246

Genes expressed here, continued:
- Stac3: (TS28, RT-PCR) PMID:23818578
- Stard10: (TS28, knock-in reporter) PMID:24194600
- Stat1: (TS28, RT-PCR)
- Stat3 (signal transducer and activator of transcription 3): (TS28, RT-PCR)
- Stat5a: (TS28, RT-PCR)
- Stat5b: (TS28, RT-PCR)
- Steap2 (six transmembrane epithelial antigen of prostate 2): (TS28, knock-in reporter) PMID:24194600
- Steap3: (TS28, knock-in reporter) PMID:24194600
- Stk16: (TS28, knock-in reporter) PMID:24194600
- Stk25: (TS22, RNA in situ) PMID:14681479
- Stk26 (serine/threonine kinase 26): (TS28, knock-in reporter) PMID:24194600; (TS22, RNA in situ) PMID:14681479
- Stk38 (serine/threonine kinase 38): (TS28, knock-in reporter) PMID:24194600
- Stmn3: (TS22, RNA in situ) PMID:14681479
- Stmn4: (TS22, RNA in situ) PMID:14681479
- Stox2: (TS28, knock-in reporter) PMID:24194600
- Strap: (TS19, RNA in situ) PMID:20059953; (TS19, RNA in situ) PMID:24146773; 2 more
- Strn3: (TS28, knock-in reporter) PMID:24194600
- Strn4: (TS28, knock-in reporter) PMID:24194600
- Stx16: (TS28, knock-in reporter) PMID:24194600
- Stx18: (TS28, knock-in reporter) PMID:24194600
- Stx19: (TS28, knock-in reporter) PMID:24194600
- Stx2: (TS28, knock-in reporter) PMID:24194600
- Stx3: (TS28, knock-in reporter) PMID:24194600
- Stxbp1: (TS28, knock-in reporter) PMID:24194600; (TS17, RNA in situ) PMID:9817915; 2 more
- Stxbp5l: (TS28, knock-in reporter) PMID:24194600
- Sub1: (TS15, RNA in situ) PMID:20059953
- Sucla2: (TS22, RNA in situ) PMID:14681479
- Suclg1: (TS22, RNA in situ) PMID:14681479
- Suclg2: (TS22, RNA in situ) PMID:14681479
- Sufu: (TS28, knock-in reporter) PMID:24194600
- Sugt1: (TS28, knock-in reporter) PMID:24194600
- Sulf1: (TS15, RNA in situ) PMID:17593974; (TS19, RNA in situ) PMID:17593974; 1 more
- Sulf2: (TS19, knock-in reporter) PMID:17593974; (TS21, knock-in reporter) PMID:17116694; 1 more
- Sult2b1: (TS22, RNA in situ) PMID:14681479
- Sumf1: (TS28, knock-in reporter) PMID:24194600
- Sumo1: (TS19, western) PMID:24706897; (TS15, immunohistochemistry) PMID:24706897; 1 more
- Sumo2: (TS15, immunohistochemistry) PMID:24706897; (TS19, western) PMID:24706897
- Sumo3: (TS15, immunohistochemistry) PMID:24706897; (TS28, RT-PCR) PMID:12466854; 2 more
- Suox: (TS22, RNA in situ) PMID:14681479
- Supt16: (TS22, RNA in situ) PMID:14681479
- Supv3l1: (TS28, knock-in reporter) PMID:19937380
- Suz12: (TS20, RNA in situ) PMID:19535498; (TS20, knock-in reporter) PMID:19535498
- Sv2a (synaptic vesicle glycoprotein 2a): (TS22, RNA in situ) PMID:14681479
- Sv2b (synaptic vesicle glycoprotein 2b): (TS22, RNA in situ) PMID:14681479
- Sv2c: (TS22, RNA in situ) PMID:14681479
- Sybu: (TS28, immunohistochemistry) PMID:16750881
- Syn3: (TS28, knock-in reporter) PMID:24194600
- Syncrip: (TS22, RNA in situ) PMID:14681479
- Syne2: (TS22, RNA in situ) PMID:14681479
- Syne3: (TS28, knock-in reporter) PMID:24194600
- Synj1: (TS28, RT-PCR) PMID:12466854; (TS22, RNA in situ) PMID:12466854; 1 more
- Synm: (TS28, knock-in reporter) PMID:24194600
- Syt1: (TS22, RNA in situ) PMID:14681479
- Syt11: (TS22, RNA in situ) PMID:14681479
- Syt13: (TS22, RNA in situ) PMID:14681479
- Syt2: (TS22, RNA in situ) PMID:14681479
- Syt3: (TS22, RNA in situ) PMID:14681479
- Syt4: (TS22, RNA in situ) PMID:14681479
- Syt5: (TS22, RNA in situ) PMID:14681479
- Syt6: (TS22, RNA in situ) PMID:14681479
- Syt7: (TS22, RNA in situ) PMID:14681479
- Tab2: (TS22, RNA in situ) PMID:14681479
- Tac1: (TS22, RNA in situ) PMID:14681479
- Tac2: (TS28, RT-PCR)
- Tacc3: (TS21, RNA in situ) PMID:11025203; (TS25, RNA in situ) PMID:11025203
- Tacr1 (tachykinin receptor 1): (TS22, RNA in situ) PMID:14681479
- Tacr3: (TS28, RT-PCR); (TS22, RNA in situ) PMID:14681479
- Tada1: (TS28, knock-in reporter) PMID:24194600
- Tada3: (TS15, RNA in situ) PMID:20059953
- Taf1: (TS17, RNA in situ) PMID:24146773; (TS17, RNA in situ) PMID:20059953; 2 more
- Taf1d: (TS22, RNA in situ) PMID:14681479
- Taf3: (TS22, RNA in situ) PMID:14681479
- Tafa1: (TS28, knock-in reporter) PMID:24194600
- Taldo1: (TS22, RNA in situ) PMID:14681479
- Tank: (TS28, RT-PCR)
- Tardbp: (TS20, knock-in reporter) PMID:20040602
- Tars1: (TS22, RNA in situ) PMID:14681479
- Tars3: (TS22, RNA in situ) PMID:14681479
- Tbc1d4: (TS28, knock-in reporter) PMID:24194600
- Tbck: (TS28, knock-in reporter) PMID:24194600
- Tbk1: (TS22, RNA in situ) PMID:14681479
- Tbx2: (TS15, RNA in situ) PMID:20059953; (TS15, RNA in situ) PMID:24146773; 3 more
- Tbx20: (TS17, RNA in situ) PMID:20059953; (TS19, RNA in situ) PMID:20059953
- Tbx22: (TS28, RT-PCR) PMID:12666195; (TS22, RT-PCR) PMID:16357105
- Tbx3: (TS17, RNA in situ) PMID:19576202; (TS17, RNA in situ) PMID:20059953; 5 more
- Tbx5: (TS17, RNA in situ) PMID:20059953; (TS17, RNA in situ) PMID:19576202; 7 more
- Tbxa2r: (TS28, RT-PCR)
- Tcaim: (TS28, knock-in reporter) PMID:24194600
- Tcf12: (TS22, RNA in situ) PMID:14681479
- Tcf4: (TS22, RNA in situ) PMID:14681479
- Tcf7: (TS15, RNA in situ) PMID:20059953; (TS15, RNA in situ) PMID:24146773; 5 more
- Tcf7l1: (TS15, RNA in situ) PMID:20059953; (TS22, RNA in situ) PMID:14681479; 2 more
- Tcf7l2: (TS22, RNA in situ) PMID:14681479; (TS21, RT-PCR) PMID:21856776
- Tcn2: (TS24, RNA in situ) PMID:19449303
- Tdp2: (TS17, RNA in situ) PMID:20059953; (TS19, RNA in situ) PMID:20059953; 1 more
- Tdrp: (TS28, knock-in reporter) PMID:24194600
- Tead1: (TS17, RNA in situ) PMID:20059953; (TS15, RNA in situ) PMID:20059953; 1 more
- Tead2: (TS15, RNA in situ) PMID:20059953; (TS15, RNA in situ) PMID:24146773; 2 more
- Tead3: (TS23, RNA in situ) PMID:9671946
- Tecr: (TS22, RNA in situ) PMID:14681479
- Tenm1: (TS22, RNA in situ) PMID:14681479
- Tenm2: (TS22, RNA in situ) PMID:14681479
- Tenm3: (TS22, RNA in situ) PMID:14681479
- Tent4a: (TS28, knock-in reporter) PMID:24194600
- Tert: (TS24, western) PMID:22714890; (TS23, RT-PCR) PMID:22714890; 4 more
- Tesk2: (TS22, RNA in situ) PMID:14681479
- Tex2: (TS28, knock-in reporter) PMID:24194600
- Tfap2a: (TS28, RT-PCR) PMID:7555706; (TS22, RNA in situ) PMID:33460639; 3 more
- Tfap2b: (TS17, RNA in situ) PMID:30786278; (TS21, RNA in situ) PMID:7555706; 3 more
- Tfb2m: (TS28, RT-PCR)
- Tfe3: (TS19, RNA in situ) PMID:20059953
- Tff1: (TS17, RNA in situ) PMID:12466854
- Tff2 (trefoil factor 2 (spasmolytic protein 1)): (TS17, RNA in situ) PMID:12466854; (TS28, RT-PCR) PMID:12466854
- Tff3: (TS28, RT-PCR)
- Tgds (TDP-glucose 4,6-dehydratase): (TS22, RNA in situ) PMID:14681479
- Tgfa: (TS28, RT-PCR)
- Tgfb2: (TS24, RNA in situ) PMID:19449303; (TS24, RNA in situ) PMID:1707784; 2 more
- Tgfb3: (TS28, knock-in reporter) PMID:24194600
- Tgfbi: (TS23, RNA in situ) PMID:12963107; (TS22, RNA in situ) PMID:10913330
- Tgfbr1: (TS28, RT-PCR); (TS22, RNA in situ) PMID:14681479
- Tgif2: (TS22, RNA in situ) PMID:14681479
- Th (tyrosine hydroxylase): (TS22, RNA in situ) PMID:14681479
- Tha1: (TS28, RT-PCR) PMID:15757516
- Thbd: (TS28, knock-in reporter) PMID:24194600
- Thbs1: (TS28, knock-in reporter) PMID:24194600
- Thbs4: (TS28, RT-PCR); (TS26, immunohistochemistry) PMID:17320079
- Thra: (TS28, knock-in reporter) PMID:24194600; (TS22, RNA in situ) PMID:14681479
- Thrb (thyroid hormone receptor beta): (TS26, northern) PMID:12407160; (TS21, RT-PCR) PMID:17436273; 6 more
- Thsd1: (TS28, knock-in reporter) PMID:24194600
- Thsd4: (TS28, RT-PCR) PMID:19940141
- Thsd7a: (TS28, knock-in reporter) PMID:24194600
- Tia1 (cytotoxic granule-associated RNA binding protein 1): (TS26, RNA in situ) PMID:8759725; (TS24, RNA in situ) PMID:8759725; 2 more
- Tiam1: (TS17, RNA in situ) PMID:12466854; (TS28, RT-PCR) PMID:12466854
- Timd6: (TS28, knock-in reporter) PMID:24194600
- Timm10b: (TS28, knock-in reporter) PMID:24194600
- Timm22: (TS28, knock-in reporter) PMID:24194600
- Timp1: (TS28, northern) PMID:11052264; (TS28, northern) PMID:9285822
- Timp2: (TS22, northern) PMID:11052264; (TS24, northern) PMID:11052264; 4 more
- Timp3: (TS28, northern) PMID:11052264; (TS28, northern) PMID:9285822; 5 more
- Tiprl: (TS28, knock-in reporter) PMID:24194600
- Tjp1: (TS28, RT-PCR)
- Tkt (transketolase): (TS27, northern) PMID:8969223; (TS25, northern) PMID:8969223; 3 more
- Tlcd4: (TS28, knock-in reporter) PMID:42087192
- Tlcd5: (TS28, knock-in reporter) PMID:24194600
- Tle1: (TS22, RNA in situ) PMID:14681479
- Tle3: (TS20, RNA in situ) PMID:8989517; (TS22, RNA in situ) PMID:14681479; 1 more
- Tle4: (TS19, RNA in situ) PMID:20059953
- Tle5: (TS19, RNA in situ) PMID:24146773; (TS19, RNA in situ) PMID:20059953; 3 more
- Tlk1: (TS28, knock-in reporter) PMID:24194600
- Tlr2: (TS28, RT-PCR)
- Tm7sf2: (TS22, RNA in situ) PMID:14681479
- Tm7sf3: (TS22, RNA in situ) PMID:14681479
- Tm9sf1: (TS28, western) PMID:38719197; (TS27, western) PMID:38719197
- Tm9sf2: (TS27, western) PMID:38719197; (TS28, western) PMID:38719197
- Tm9sf3: (TS28, western) PMID:38719197; (TS27, western) PMID:38719197
- Tm9sf4: (TS27, western) PMID:38719197; (TS28, western) PMID:38719197
- Tmco6: (TS28, knock-in reporter) PMID:24194600
- Tmed10: (TS28, knock-in reporter) PMID:24194600
- Tmeff1: (TS22, RNA in situ) PMID:14681479
- Tmem100: (TS27, knock-in reporter) PMID:25538155
- Tmem106b: (TS28, knock-in reporter) PMID:24194600
- Tmem119: (TS28, knock-in reporter) PMID:24194600
- Tmem121 (transmembrane protein 121): (TS13, RNA in situ) PMID:12204283
- Tmem129: (TS28, knock-in reporter) PMID:24194600
- Tmem131l: (TS22, RNA in situ) PMID:14681479
- Tmem14a: (TS28, knock-in reporter) PMID:24194600
- Tmem151b (transmembrane protein 151B): (TS28, knock-in reporter) PMID:24194600
- Tmem176b: (TS22, RNA in situ) PMID:14681479
- Tmem184b (transmembrane protein 184b): (TS28, knock-in reporter) PMID:24194600
- Tmem222: (TS28, knock-in reporter) PMID:24194600
- Tmem248 (transmembrane protein 248): (TS28, knock-in reporter) PMID:24194600
- Tmem26: (TS28, RT-PCR) PMID:21980401
- Tmem50b: (TS22, RNA in situ) PMID:14681479; (TS28, RT-PCR) PMID:12466854; 1 more
- Tmem51: (TS28, knock-in reporter) PMID:24194600
- Tmem97 (transmembrane protein 97): (TS28, knock-in reporter) PMID:24194600
- Tmod2: (TS28, knock-in reporter) PMID:24194600
- Tmod3: (TS22, RNA in situ) PMID:14681479
- Tmpo: (TS22, RNA in situ) PMID:14681479; (TS28, RT-PCR)
- Tmprss11a (transmembrane protease, serine 11a): (TS28, RT-PCR)
- Tmprss13: (TS28, RT-PCR)
- Tmprss15: (TS22, RNA in situ) PMID:12466854
- Tmprss2 (transmembrane protease, serine 2): (TS28, RT-PCR) PMID:20152175; (TS28, RT-PCR) PMID:12466854
- Tmprss3: (TS22, RNA in situ) PMID:12466854; (TS17, RNA in situ) PMID:12466854
- Tmsb10: (TS20, RNA in situ) PMID:8925915
- Tmtc4: (TS28, knock-in reporter) PMID:24194600
- Tmub2: (TS28, knock-in reporter) PMID:24194600
- Tmx2: (TS28, knock-in reporter) PMID:24194600
- Tmx3: (TS20, RNA in situ) PMID:20485507; (TS19, RNA in situ) PMID:20485507
- Tnf: (TS28, RT-PCR)
- Tnfrsf19 (tumor necrosis factor receptor superfamily, member 19): (TS20, RNA in situ) PMID:12972005; (TS21, RNA in situ) PMID:10764796
- Tnfrsf1a (tumor necrosis factor receptor superfamily, member 1a): (TS28, knock-in reporter) PMID:24194600
- Tnfrsf8: (TS28, RT-PCR)
- Tnks2: (TS28, knock-in reporter) PMID:24194600
- Tnmd: (TS28, RT-PCR) PMID:12714610; (TS28, RT-PCR) PMID:11162640; 3 more
- Tnni3: (TS22, RNA in situ) PMID:14681479
- Tnrc6a: (TS22, RNA in situ) PMID:14681479
- Tnxb: (TS28, knock-in reporter) PMID:24194600
- Toe1: (TS28, knock-in reporter) PMID:24194600
- Tomm6: (TS28, knock-in reporter) PMID:24194600
- Tomm70a: (TS22, RNA in situ) PMID:14681479
- Top2a: (TS22, RNA in situ) PMID:14681479
- Top3a (topoisomerase (DNA) III alpha): (TS28, knock-in reporter) PMID:24194600
- Tor1a: (TS27, western) PMID:16364897
- Tor1aip1: (TS28, knock-in reporter) PMID:24194600
- Tox: (TS18, RNA in situ) PMID:15618518; (TS28, knock-in reporter) PMID:24194600
- Tox4: (TS28, knock-in reporter) PMID:24194600
- Tpcn1: (TS28, knock-in reporter) PMID:24194600
- Tpcn2: (TS28, knock-in reporter) PMID:24194600
- Tpgs2: (TS28, knock-in reporter) PMID:24194600
- Tpi1: (TS22, RNA in situ) PMID:14681479
- Tpp1: (TS28, RT-PCR); (TS22, RNA in situ) PMID:25303899
- Tppp: (TS28, knock-in reporter) PMID:24194600
- Tpsab1: (TS28, RT-PCR) PMID:14583634; (TS28, RT-PCR)
- Tpsb2: (TS28, RT-PCR) PMID:14583634
- Tpte (transmembrane phosphatase with tensin homology): (TS17, RNA in situ) PMID:12466854
- Trac: (TS28, RT-PCR)
- Traf4: (TS22, RNA in situ) PMID:14681479
- Trappc10: (TS22, RNA in situ) PMID:14681479; (TS17, RNA in situ) PMID:12466854; 1 more
- Trappc2: (TS28, knock-in reporter) PMID:24194600
- Trarg1: (TS28, RT-PCR) PMID:17689857
- Trbv14: (TS28, RT-PCR)
- Treh: (TS22, RNA in situ) PMID:14681479
- Trib2: (TS22, knock-in reporter) PMID:18593568
- Trim25: (TS22, RNA in situ) PMID:14681479
- Trim39: (TS28, knock-in reporter) PMID:24194600
- Trim71: (TS17, RNA in situ) PMID:16247770
- Trim9 (tripartite motif-containing 9): (TS22, RNA in situ) PMID:14681479
- Trip13: (TS22, RNA in situ) PMID:14681479; (TS28, knock-in reporter) PMID:24194600
- Trit1: (TS22, RNA in situ) PMID:14681479; (TS28, knock-in reporter) PMID:24194600
- Trp53: (TS27, RT-PCR) PMID:22714890; (TS26, western) PMID:22714890; 4 more
- Trp53bp2: (TS22, RNA in situ) PMID:14681479
- Trp53inp1: (TS22, RNA in situ) PMID:14681479
- Trp63: (TS19, RNA in situ) PMID:20059953; (TS19, RNA in situ) PMID:24146773; 6 more
- Trp73: (TS23, RT-PCR) PMID:22714890; (TS24, western) PMID:22714890; 3 more
- Trpm1: (TS19, RNA in situ) PMID:19493314; (TS28, knock-in reporter) PMID:24194600
- Trpm2: (TS28, RT-PCR) PMID:12466854; (TS17, RNA in situ) PMID:12466854; 1 more
- Trps1: (TS19, RNA in situ) PMID:20059953
- Tsc22d1: (TS19, RNA in situ) PMID:20059953; (TS19, RNA in situ) PMID:24146773; 10 more
- Tsg101: (TS15, RNA in situ) PMID:20059953; (TS28, RT-PCR)
- Tspan11: (TS28, knock-in reporter) PMID:24194600
- Tspan18: (TS28, knock-in reporter) PMID:24194600
- Tspear: (TS17, RNA in situ) PMID:12466854; (TS28, RT-PCR) PMID:12466854
- Tspo: (TS28, RT-PCR) PMID:19729679
- Tst: (TS28, knock-in reporter) PMID:24194600; (TS22, RNA in situ) PMID:14681479
- Ttc3: (TS17, RNA in situ) PMID:12466854; (TS22, RNA in situ) PMID:12466854; 2 more
- Ttyh1: (TS22, RNA in situ) PMID:14681479
- Tubb2a (tubulin, beta 2A class IIA): (TS28, RT-PCR)
- Tubb2b: (TS28, RT-PCR) PMID:26105993
- Tubb3: (TS27, immunohistochemistry) PMID:15388229; (TS21, immunohistochemistry) PMID:24214099; 3 more
- Tubb4a: (TS28, knock-in reporter) PMID:24194600; (TS28, RT-PCR); 1 more
- Tubb5: (TS28, RT-PCR)
- Tulp3 (TUB like protein 3): (TS28, knock-in reporter) PMID:24194600
- Tunar: (TS28, RT-PCR) PMID:24530304
- Twf1: (TS22, RNA in situ) PMID:14681479
- Twist2: (TS28, knock-in reporter) PMID:24194600
- Twsg1: (TS28, RT-PCR)
- Txndc12: (TS22, RNA in situ) PMID:14681479
- Txndc5: (TS28, knock-in reporter) PMID:24194600
- Txnip: (TS22, RNA in situ) PMID:14681479
- Tyms: (TS22, RNA in situ) PMID:14681479; (TS20, knock-in reporter) PMID:24194600; 1 more
- Tyr: (TS19, RNA in situ) PMID:19493314; (TS23, western) PMID:8901055
- Tyro3: (TS22, RNase protection) PMID:7857657
- Tyrp1: (TS22, RNA in situ) PMID:14681479; (TS19, RNA in situ) PMID:19493314
- Tyw1: (TS28, knock-in reporter) PMID:24194600
- U2af1: (TS22, RNA in situ) PMID:12466854; (TS28, RT-PCR) PMID:12466854; 1 more
- Uba3: (TS15, RNA in situ) PMID:20059953
- Ubash3a: (TS28, RT-PCR) PMID:12466854; (TS22, RNA in situ) PMID:12466854; 1 more
- Ube2a: (TS28, knock-in reporter) PMID:24194600
- Ube2b: (TS28, knock-in reporter) PMID:24194600
- Ube2e2: (TS28, knock-in reporter) PMID:24194600
- Ube2g2: (TS17, RNA in situ) PMID:12466854; (TS22, RNA in situ) PMID:14681479; 1 more
- Ube2h: (TS28, RT-PCR)
- Ube2j1: (TS28, knock-in reporter) PMID:24194600
- Ube2k (ubiquitin-conjugating enzyme E2K): (TS22, RNA in situ) PMID:14681479
- Ube2m: (TS28, knock-in reporter) PMID:24194600
- Ube2o: (TS28, knock-in reporter) PMID:24194600
- Ube3b: (TS22, RNA in situ) PMID:14681479
- Ube3c: (TS28, knock-in reporter) PMID:24194600; (TS22, RNA in situ) PMID:14681479; 1 more
- Ube4b: (TS22, RNA in situ) PMID:14681479
- Ubn1: (TS15, RNA in situ) PMID:20059953
- Ubr2: (TS28, knock-in reporter) PMID:24194600
- Ubr4: (TS22, RNA in situ) PMID:14681479
- Ubr7: (TS19, RNA in situ) PMID:20059953; (TS17, RNA in situ) PMID:20059953
- Ubxn2a: (TS28, knock-in reporter) PMID:24194600
- Uchl1: (TS28, knock-in reporter) PMID:24194600; (TS22, RNA in situ) PMID:14681479; 1 more
- Uck2: (TS22, RNA in situ) PMID:14681479
- Ufd1: (TS19, RNA in situ) PMID:9063746
- Ugdh: (TS22, RNA in situ) PMID:14681479
- Ugp2: (TS15, RNA in situ) PMID:20059953
- Uhrf1: (TS19, RNA in situ) PMID:20059953
- Ulk2: (TS22, RNA in situ) PMID:14681479
- Umodl1: (TS17, RNA in situ) PMID:12466854
- Unc119b: (TS28, knock-in reporter) PMID:24194600
- Unc13b (unc-13 homolog B): (TS28, knock-in reporter) PMID:24194600
- Unc5b: (TS17, RNA in situ) PMID:12351186; (TS15, RNA in situ) PMID:12351186; 2 more
- Uox (urate oxidase): (TS22, RNA in situ) PMID:14681479
- Upp1: (TS22, RNA in situ) PMID:14681479
- Uqcrc1: (TS22, RNA in situ) PMID:14681479
- Uqcrc2: (TS22, RNA in situ) PMID:14681479
- Uqcrh (ubiquinol-cytochrome c reductase hinge protein): (TS22, RNA in situ) PMID:14681479
- Urb1: (TS17, RNA in situ) PMID:12466854; (TS22, RNA in situ) PMID:12466854; 1 more
- Urod: (TS22, RNA in situ) PMID:14681479
- Uros: (TS22, RNA in situ) PMID:14681479
- Ush1g: (TS28, RT-PCR) PMID:12588793
- Usp10: (TS28, RT-PCR)
- Usp16: (TS17, RNA in situ) PMID:12466854; (TS22, RNA in situ) PMID:14681479; 1 more
- Usp17la: (TS28, RT-PCR)
- Usp2 (ubiquitin specific peptidase 2): (TS28, knock-in reporter) PMID:24194600
- Usp22: (TS28, knock-in reporter) PMID:24194600
- Usp25 (ubiquitin specific peptidase 25): (TS28, RT-PCR) PMID:12466854; (TS17, RNA in situ) PMID:12466854
- Usp3: (TS28, knock-in reporter) PMID:24194600
- Usp38: (TS28, knock-in reporter) PMID:24194600
- Usp42: (TS20, RNA in situ) PMID:16904385; (TS17, RNA in situ) PMID:16904385
- Usp9x: (TS19, RNA in situ) PMID:9178254; (TS28, RT-PCR) PMID:9384609; 1 more
- Utrn: (TS28, RT-PCR)
- Vamp2: (TS22, RNA in situ) PMID:14681479
- Vax1: (TS16, RNA in situ) PMID:9636075; (TS28, knock-in reporter) PMID:24194600; 1 more
- Vax2: (TS25, RNA in situ) PMID:9817915; (TS14, RNA in situ) PMID:11830578; 5 more
- Vax2os: (TS22, RT-PCR) PMID:15703187; (TS20, RT-PCR) PMID:15703187; 4 more
- Vbp1: (TS28, RNA in situ) PMID:9931330
- Vcan: (TS22, immunohistochemistry) PMID:27687499; (TS20, immunohistochemistry) PMID:27687499
- Vcl: (TS28, RT-PCR); (TS24, RNA in situ) PMID:19449303; 1 more
- Vdac2: (TS22, RNA in situ) PMID:14681479
- Vdr: (TS17, RNA in situ) PMID:20059953; (TS15, RNA in situ) PMID:20059953; 1 more
- Vegfa: (TS28, RT-PCR)
- Vegfb: (TS28, RT-PCR)
- Veph1: (TS26, RT-PCR) PMID:15388229; (TS27, RT-PCR) PMID:15388229; 3 more
- Vezt: (TS28, knock-in reporter) PMID:24194600
- Vil1: (TS28, RT-PCR)
- Vim: (TS22, RNA in situ) PMID:14681479
- Vip: (TS28, RT-PCR)
- Vldlr: (TS22, RNA in situ) PMID:14681479
- Vmn2r122: (TS16, RNA in situ) PMID:16326081
- Vopp1 (vesicular, overexpressed in cancer, prosurvival protein 1): (TS28, knock-in reporter) PMID:24194600
- Vps13c: (TS28, knock-in reporter) PMID:24194600
- Vps26b: (TS19, RNA in situ) PMID:16190980; (TS20, RNA in situ) PMID:16190980; 1 more
- Vps26c: (TS22, RNA in situ) PMID:14681479; (TS22, RNA in situ) PMID:12466854; 2 more
- Vps35: (TS28, RT-PCR)
- Vps39: (TS20, knock-in reporter) PMID:24194600
- Vsx1: (TS27, RT-PCR) PMID:11731243; (TS28, northern) PMID:11731243; 2 more
- Vsx2: (TS22, northern) PMID:11731243; (TS23, northern) PMID:11731243; 7 more
- Vti1a: (TS28, knock-in reporter) PMID:24194600
- Vwa1: (TS28, knock-in reporter) PMID:24194600
- Wars1: (TS22, RNA in situ) PMID:14681479
- Washc3: (TS28, knock-in reporter) PMID:24194600
- Wdpcp: (TS28, RT-PCR) PMID:34225660
- Wdr12: (TS28, knock-in reporter) PMID:24194600
- Wdr17: (TS28, RT-PCR) PMID:12401215; (TS21, RT-PCR) PMID:12401215; 3 more
- Wdr35: (TS15, RNA in situ) PMID:21473986
- Wdr4: (TS28, RT-PCR) PMID:12466854; (TS17, RNA in situ) PMID:12466854
- Wdr47: (TS26, western) PMID:32320668; (TS28, western) PMID:32320668
- Wfdc1 (WAP four-disulfide core domain 1): (TS20, RNA in situ) PMID:19449303; (TS24, RNA in situ) PMID:19449303; 1 more
- Whamm (WAS protein homolog associated with actin, golgi membranes and microtubules): (TS28, knock-in reporter) PMID:24194600
- Wif1 (Wnt inhibitory factor 1): (TS22, RNA in situ) PMID:14681479
- Wls: (TS22, immunohistochemistry) PMID:20549736; (TS22, RNA in situ) PMID:20549736
- Wnk1: (TS22, RNA in situ) PMID:14681479
- Wnt1: (TS28, RT-PCR)
- Wnt10a: (TS23, northern) PMID:8875992
- Wnt11: (TS28, knock-in reporter) PMID:24194600; (TS28, RT-PCR)
- Wnt2b (wingless-type MMTV integration siteWNT): (TS19, RNA in situ) PMID:18364260
- Wnt3: (TS28, RT-PCR)
- Wnt3a: (TS28, RT-PCR)
- Wnt5a: (TS26, RNA in situ) PMID:15053977; (TS23, RNA in situ) PMID:15053977; 4 more
- Wnt5b: (TS19, RNA in situ) PMID:18364260; (TS28, RT-PCR); 4 more
- Wnt6: (TS22, RNA in situ) PMID:14681479
- Wnt7a (WNT family member 7A): (TS22, RNA in situ) PMID:14681479; (TS22, RNA in situ) PMID:15053977; 4 more
- Wnt7b (WNT family member 7B): (TS22, RNA in situ) PMID:14681479; (TS23, RNA in situ) PMID:21267068; 1 more
- Wnt8a: (TS23, RNA in situ) PMID:15053977; (TS19, RNA in situ) PMID:18364260; 3 more
- Wnt8b: (TS22, RNA in situ) PMID:14681479; (TS22, RNA in situ) PMID:15053977; 2 more
- Wnt9b: (TS28, northern) PMID:12573259
- Wsb2: (TS28, knock-in reporter) PMID:24194600
- Wt1: (TS28, RT-PCR) PMID:8382938; (TS20, RT-PCR) PMID:8382938; 1 more
- Wtip: (TS28, knock-in reporter) PMID:24194600
- Xdh: (TS28, RT-PCR) PMID:27914912
- Xiap: (TS28, RT-PCR)
- Xpnpep3: (TS28, knock-in reporter) PMID:24194600
- Xpo1: (TS22, RNA in situ) PMID:14681479
- Xrcc1: (TS28, RT-PCR)
- Xrcc3: (TS28, knock-in reporter) PMID:24194600; (TS15, RNA in situ) PMID:20059953
- Yaf2 (YY1 associated factor 2): (TS19, RNA in situ) PMID:20059953; (TS15, RNA in situ) PMID:20059953; 1 more
- Yap1: (TS17, RNA in situ) PMID:24462371; (TS20, RNA in situ) PMID:24462371; 1 more
- Yars1: (TS22, RNA in situ) PMID:14681479
- Ybey: (TS17, RNA in situ) PMID:12466854; (TS28, RT-PCR) PMID:12466854
- Ybx1: (TS17, RNA in situ) PMID:24146773; (TS17, RNA in situ) PMID:20059953; 4 more
- Ybx2: (TS15, RNA in situ) PMID:20059953
- Ybx3: (TS17, RNA in situ) PMID:20059953; (TS17, RNA in situ) PMID:24146773; 4 more
- Yeats4: (TS22, RNA in situ) PMID:33460639
- Ylpm1: (TS28, knock-in reporter) PMID:24194600
- Ypel3 (yippee like 3): (TS28, knock-in reporter) PMID:24194600
- Ywhae: (TS28, northern) PMID:7750640; (TS22, RNA in situ) PMID:14681479
- Ywhag: (TS22, RNA in situ) PMID:14681479
- Ywhah: (TS22, RNA in situ) PMID:14681479; (TS28, RT-PCR)
- Ywhaq: (TS28, RT-PCR)
- Ywhaz: (TS28, RT-PCR)
- Yy1: (TS27, western) PMID:22714890; (TS24, western) PMID:22714890; 4 more
- Yy2: (TS28, RT-PCR) PMID:27791185
- Zbed4: (TS28, knock-in reporter) PMID:24194600
- Zbp1 (Z-DNA binding protein 1): (TS17, RNA in situ) PMID:20059953; (TS19, RNA in situ) PMID:20059953; 1 more
- Zbtb1: (TS17, RNA in situ) PMID:20059953; (TS15, RNA in situ) PMID:20059953
- Zbtb16: (TS22, RNA in situ) PMID:14681479
- Zbtb17: (TS15, RNA in situ) PMID:20059953
- Zbtb18: (TS19, RNA in situ) PMID:24146773; (TS19, RNA in situ) PMID:20059953; 3 more
- Zbtb20: (TS22, RNA in situ) PMID:14681479
- Zbtb24: (TS15, RNA in situ) PMID:20059953
- Zbtb3: (TS19, RNA in situ) PMID:20059953
- Zbtb33 (zinc finger and BTB domain containing 33): (TS15, RNA in situ) PMID:20059953
- Zbtb4: (TS28, knock-in reporter) PMID:24194600
- Zbtb43: (TS28, knock-in reporter) PMID:24194600
- Zbtb46: (TS28, knock-in reporter) PMID:24194600
- Zbtb8b: (TS15, RNA in situ) PMID:20059953
- Zbtb9: (TS15, RNA in situ) PMID:20059953
- Zc3hav1l: (TS28, knock-in reporter) PMID:24194600
- Zcchc8: (TS15, RNA in situ) PMID:20059953
- Zdbf2: (TS28, RT-PCR) PMID:24589776; (TS27, RT-PCR) PMID:24589776
- Zdhhc13 (zinc finger, DHHC domain containing 13): (TS15, RNA in situ) PMID:20059953
- Zdhhc15: (TS17, RNA in situ) PMID:20059953; (TS15, RNA in situ) PMID:20059953
- Zdhhc16: (TS17, RNA in situ) PMID:20059953; (TS15, RNA in situ) PMID:20059953
- Zdhhc21: (TS15, RNA in situ) PMID:20059953
- Zdhhc5 (zinc finger, DHHC domain containing 5): (TS15, RNA in situ) PMID:20059953
- Zdhhc6: (TS15, RNA in situ) PMID:20059953
- Zeb2: (TS15, RNA in situ) PMID:20059953; (TS22, RNA in situ) PMID:14681479; 2 more
- Zfand5: (TS22, RNA in situ) PMID:14681479
- Zfp1: (TS15, RNA in situ) PMID:20059953
- Zfp105: (TS15, RNA in situ) PMID:20059953; (TS17, RNA in situ) PMID:20059953
- Zfp106: (TS28, RT-PCR) PMID:27418600
- Zfp108: (TS15, RNA in situ) PMID:20059953
- Zfp11: (TS15, RNA in situ) PMID:20059953
- Zfp110: (TS15, RNA in situ) PMID:20059953
- Zfp113: (TS15, RNA in situ) PMID:20059953
- Zfp120: (TS15, RNA in situ) PMID:20059953
- Zfp128: (TS15, RNA in situ) PMID:20059953
- Zfp13 (zinc finger protein 13): (TS15, RNA in situ) PMID:20059953
- Zfp146 (zinc finger protein 146): (TS15, RNA in situ) PMID:20059953
- Zfp148: (TS15, RNA in situ) PMID:20059953
- Zfp180: (TS17, RNA in situ) PMID:20059953; (TS19, RNA in situ) PMID:20059953; 1 more
- Zfp189: (TS15, RNA in situ) PMID:20059953
- Zfp219: (TS15, RNA in situ) PMID:24146773; (TS15, RNA in situ) PMID:20059953; 4 more
- Zfp24 (zinc finger protein 24): (TS19, RNA in situ) PMID:18096443; (TS20, RNA in situ) PMID:18096443; 5 more
- Zfp276 (zinc finger protein (C2H2 type) 276): (TS19, RNA in situ) PMID:20059953; (TS17, RNA in situ) PMID:20059953
- Zfp326: (TS19, RNA in situ) PMID:20059953
- Zfp334 (zinc finger protein 334): (TS28, knock-in reporter) PMID:24194600
- Zfp346: (TS28, knock-in reporter) PMID:24194600
- Zfp354a: (TS28, RT-PCR)
- Zfp354c: (TS28, northern) PMID:10786630
- Zfp358: (TS22, RNA in situ) PMID:14681479
- Zfp36: (TS28, RT-PCR)
- Zfp36l1: (TS28, RT-PCR)
- Zfp36l2: (TS28, northern) PMID:19633199
- Zfp385a: (TS17, RNA in situ) PMID:20059953; (TS17, RNA in situ) PMID:24146773; 4 more
- Zfp398 (zinc finger protein 398): (TS19, RNA in situ) PMID:20059953; (TS17, RNA in situ) PMID:20059953; 1 more
- Zfp423: (TS19, RNA in situ) PMID:20059953; (TS17, RNA in situ) PMID:20059953; 3 more
- Zfp503: (TS17, RNA in situ) PMID:21945624; (TS22, RNA in situ) PMID:14681479; 3 more
- Zfp516: (TS22, RNA in situ) PMID:14681479
- Zfp521: (TS19, RNA in situ) PMID:20059953; (TS17, RNA in situ) PMID:20059953
- Zfp536: (TS28, knock-in reporter) PMID:24194600; (TS20, RNA in situ) PMID:19398580
- Zfp60: (TS28, knock-in reporter) PMID:24194600
- Zfp689: (TS28, knock-in reporter) PMID:24194600
- Zfp703: (TS23, RNA in situ) PMID:21267068
- Zfp710: (TS19, RNA in situ) PMID:20059953
- Zfp775: (TS19, RNA in situ) PMID:20059953
- Zfp788: (TS22, RNA in situ) PMID:14681479
- Zfp790 (zinc finger protein 790): (TS19, RNA in situ) PMID:20059953
- Zfp819: (TS19, RNA in situ) PMID:20059953
- Zfp961: (TS28, knock-in reporter) PMID:24194600
- Zhx3: (TS22, RNA in situ) PMID:14681479; (TS28, knock-in reporter) PMID:24194600
- Zic1: (TS23, RNA in situ) PMID:31638440; (TS20, RNA in situ) PMID:19449303; 1 more
- Zic2: (TS20, RNA in situ) PMID:19449303; (TS24, RNA in situ) PMID:19449303; 2 more
- Zic3: (TS20, RNA in situ) PMID:26294094; (TS17, RNA in situ) PMID:22234993; 6 more
- Zic5: (TS18, RNA in situ) PMID:15618518; (TS14, RNA in situ) PMID:11044622
- Zkscan8: (TS15, RNA in situ) PMID:20059953
- Zmiz2: (TS28, knock-in reporter) PMID:24194600
- Zrsr2: (TS28, RT-PCR)
- Zscan10: (TS20, RNA in situ) PMID:25111779; (TS28, RNA in situ) PMID:25111779
- Zswim5 (zinc finger SWIM-type containing 5): (TS28, knock-in reporter) PMID:24194600
- Zwilch: (TS28, knock-in reporter) PMID:24194600
- Zzef1: (TS28, knock-in reporter) PMID:24194600
